Organism: Bos taurus
Source: Gene Ontology annotations
Aspect: cellular component
Evidence codes: IEA electronic annotation

Genes annotated directly (1):
- PKHD1L1 (PKHD1 like 1): located in, IEA

GO term: stereocilium coat
A glycocalyx on the the endolymphatic surface of a cochlear hair cell that coats the external surface of each stereocilium and maintains a small distance between adjacent stereocilia in the bundle.
Identifier: GO:0120234
Synonyms: stereocilium glycocalyx
Parent terms: is a glycocalyx
